Organism: Homo sapiens
Source: miEAA, miRTarBase mature

microRNAs (35):
hsa-miR-4452, hsa-miR-7515, hsa-miR-874-5p, hsa-miR-7160-3p, hsa-miR-454-3p, hsa-miR-27b-3p, hsa-miR-380-5p, hsa-miR-6754-3p, hsa-let-7b-5p, hsa-miR-30d-5p, hsa-miR-27a-3p, hsa-miR-936, hsa-miR-215-5p, hsa-miR-335-5p, hsa-miR-4659b-3p, hsa-miR-513a-5p, hsa-miR-4659a-3p, hsa-miR-186-5p, hsa-miR-6126, hsa-miR-296-5p, hsa-miR-6513-3p, hsa-miR-22-3p, hsa-miR-29b-1-5p, hsa-miR-142-3p, hsa-miR-412-3p,
hsa-miR-7112-3p, hsa-miR-183-3p, hsa-miR-563, hsa-miR-3646, hsa-miR-6837-3p, hsa-miR-551b-5p, hsa-miR-3179, hsa-miR-6864-5p, hsa-miR-192-5p, hsa-miR-6875-3p

microRNA set: KCTD12
